positive regulation of protein import
Homo sapiens, miEAA, miRPathDB GO Biological process mature

microRNAs (14):
hsa-miR-181a-5p, hsa-miR-199a-5p, hsa-miR-155-5p, hsa-miR-378a-3p, hsa-miR-668-3p, hsa-miR-126-3p, hsa-miR-143-3p, hsa-miR-23a-3p, hsa-miR-221-3p, hsa-miR-29b-3p, hsa-miR-324-5p, hsa-miR-200a-3p, hsa-miR-15b-5p, hsa-miR-27a-3p
